ZNF286B (zinc finger protein 286B (pseudogene))
Homo sapiens, ChEA3 tissue library, pancreas

Content: genes co-expressed with the factor in samples of this tissue

Co-expressed genes (300):
RNASEH1, ZNF492, GPR83, H2BC26, NPM1P39, PIAS2, NPM1P33, AC144530.1, RP11-466F5.9, AC000367.1, TMPRSS11B, AC002429.5, BAG4, RPL23AP48, RPS4XP2, KIAA0825, CNDP1, RP11-123C21.2, RP11-367G18.2, SLC60A2P1, KIAA1210, ENO4, RP5-994D16.11, RPL21P135, RP1-34L19.1,
B3GAT2, STAR, TEX56P, PPIL6, FKBP1C, RPS4XP1, MS4A10, GAN, ZNF578, LGI1, NPM1P11, AC013470.6, LRRC37A5P, AICDA, RP11-354K4.1, RP13-93L13.2, RPL7P36, TDRD12, RP11-358L22.2, CDIN1, AC074141.3, GPATCH2, RPL3P7, GSTA9P, AC083899.1,
ALG14, RNASEH2B, MS4A2, MEIOC, SHLD2P1, RP11-756P10.3, CNR2, RP11-473P24.2, RP11-694O4.1, RPL10P3, SDAD1P1, RAD52, TMEM239, RPS3AP5, RHOXF2B, EYA1, RP11-451G4.2, RP11-129B9.1, ZNF284, ERVFRD-1, KB-1980E6.2, HSP90AB3P, TNIP3, NT5C3AP1, RP11-112N23.1,
FAM76A, KLLN, PPIE, BCDIN3D, DCUN1D3, RBM17P4, NIFKP4, RP11-503N18.5, GPLD1, AC017078.1, C10orf67, RPL7AP66, PGBD4, RP11-362F19.2, BCORP1, RP11-364M6.1, RP11-516A11.1, PPIAL4G, IL5RA, MKRN9P, ANKRD45, GDPGP1, HSP90AB7P, AC010886.2, PMS2P5,
RP11-494M8.1, AC073264.10, RP11-628J14.1, SERBP1P1, RP11-309P22.1, MIXL1, SCRG1, ZNF99, FAM110D, RP11-462L8.2, OPRK1, LYPD4, MIR9-1HG, SRGAP2B, ZNF876P, CRB1, RPS2P45, DLX6, RPL6P21, SPMIP2, RP11-113I24.1, RP11-163G10.2, RP1-292B18.1, NPM1P14, CCNDBP1,
RP11-350G24.2, INTS6, RPL4P1, RP11-532L16.1, EIF2S2P5, RPL23AP19, TERB1, ANGEL2, SENP2, CDKL1, ZNF285, CD3G, HTATSF1P1, AC091493.1, AC008686.1, MYO3B, ABC7-42418200C9.1, VDAC1P8, RHD, DPPA4, TBR1, UBTFL11, RP11-179A10.2, RP4-775C13.1, RP11-531F16.3,
AC006509.7, SYCP3, ERBB4, DR1, RPL7AP31, HNRNPA1P47, RP11-474L11.5, RP11-119F7.3, ZNF66, RAD51AP1P1, OR8B5P, FGF8, OFCC1, BTBD7P1, AC004386.4, MYOG, PAX1, GCM1, ZNF688, CSF2RA, ARIH1, BCL10, TPT1P12, HMGB3P5, EEF1A1P31,
RP11-43P5.1, CELF5, RP11-383G6.4, CIBAR1P1, CTD-2062F14.2, WNT3, ZNF577, SHCBP1L, UBTFL9, RP11-382J24.2, RPGRIP1, RP11-93O17.2, SPATA4, RP13-383K5.4, GRM3, RPS6P21, MDGA2, EMX2, ANKUB1, SULT1A1, RP5-928E24.4, OR7E148P, GLDN, AK6P2, SCUBE1,
LMO3, FANCD2, SLC25A48, HMGN1P14, AC010733.5, DNAJB5P1, RP11-307L3.2, MTHFD2P1, MSX1, FARSBP1, TPM4P1, RPS5P7, AC011043.2, AC011841.1, PSMC1P3, RP11-154D6.2, RP11-548N1.1, GPR85, OTUD4P1, CTD-2538A21.1, RP11-883G10.1, ZNF254, PSG2, WIF1, AC025263.3,
EFR3B, PPM1N, AC138517.6, RPL5P17, CYCSP35, MARVELD2, MARK2P8, MYADML, AC073055.2, FFAR2, TSPY5P, RPS3AP46, SLC35G3, PDGFA, UBE2NL, SDAD1P2, RP11-472B18.1, GBP1P1, RPL22P18, RP11-638L3.4, OR2H2, RP11-66N5.2, OR7E55P, DASS-23B5.1, IBA57,
VN1R8P, RP11-534I8.1, BRD7P1, RP11-159K7.1, SEC63P2, NDUFB4P2, RPL7AP69, RP11-355O1.7, RP11-480O10.2, RP11-266E8.2, OFD1P17, CDY7P, MTATP8P2, CTD-3233P19.8, PRAMEF17, LARP1BP1, OR7E35P, ADRB1, CTD-2299E8.1, MTND4P13, RP5-964H19.2, RP6-159A1.2, MTND2P40, HNRNPA1P28, TTC39C,
PPP1R12BP1, RP11-329N22.2, UBE2HP1, RP11-342F17.2, AC090453.1, RP3-455H14.1, RP11-1217F2.22, RPS20P35, RP11-420K14.1, ZNF93, RP11-104C4.6, CTAGE12P, OR7E21P, CT55, KRTAP5-4, ZNF72BP, GNAQP1, ZNF736P11Y, CFAP53, UBBP4, LCA5L, ERHP1, IL1RAPL1, ERCC4, AC004938.5
